positive regulation of activin receptor signaling pathway
Bos taurus, Gene Ontology annotations

Any process that activates or increases the frequency, rate or extent of the activity of any activin receptor signaling pathway.

Identifier: GO:0032927
Synonyms: positive regulation of activin receptor signalling pathway; up regulation of activin receptor signaling pathway; up-regulation of activin receptor signaling pathway; upregulation of activin receptor signaling pathway
Parent terms: is a regulation of activin receptor signaling pathway; is a positive regulation of transmembrane receptor protein serine/threonine kinase signaling pathway
Regulates: positively regulates activin receptor signaling pathway
Aspect: biological process
Evidence codes: IEA electronic annotation

Genes annotated directly (2):
- CSNK2B (casein kinase 2 beta): involved in, IEA
- ACVR1B (activin A receptor type 1B): involved in, IEA
